GO term: snRNA transcription by RNA polymerase II
Species: Canis lupus familiaris
Database: Gene Ontology annotations
Description: The synthesis of small nuclear RNA (snRNA) from a DNA template by RNA Polymerase II (Pol II), originating at a Pol II promoter.
Identifier: GO:0042795
Synonyms: snRNA transcription from Pol II promoter; snRNA transcription from RNA polymerase II promoter
Parent terms: is a transcription by RNA polymerase II; is a snRNA transcription
Aspect: biological process
Evidence codes: IBA biological aspect of ancestor; IEA electronic annotation

Genes annotated directly: involved in, IBA; IEA (6):
- ELL2 (elongation factor for RNA polymerase II 2)
- ICE1 (interactor of little elongation complex ELL subunit 1)
- ICE2 (interactor of little elongation complex ELL subunit 2)
- LOC102152097 (RNA polymerase II elongation factor ELL2-like)
- SNAPC1 (small nuclear RNA activating complex polypeptide 1)
- SNAPC4 (small nuclear RNA activating complex polypeptide 4)

Genes annotated directly: involved in, IEA (5):
SNAPC5, ELL, A0A8I3S594, ELL3, A0A8I3NL68
